Compound: THONZONIUM BROMIDE
Species: Homo sapiens
Database: DGIdb

Targets (9):
- ATXN2 (ataxin 2): DTC
- HSP90AA1 (heat shock protein 90 alpha family class A member 1): DTC
- TMPRSS15 (transmembrane serine protease 15): DTC
- USP2 (ubiquitin specific peptidase 2): DTC
- IDH1 (isocitrate dehydrogenase (NADP(+)) 1): DTC
- UBE2N (ubiquitin conjugating enzyme E2 N): DTC
- NFE2L2 (NFE2 like bZIP transcription factor 2): DTC
- AR (androgen receptor): DTC
- APAF1 (apoptotic peptidase activating factor 1): DTC
